Cole-Carpenter syndrome
Xenopus tropicalis, Alliance of Genome Resources disease annotations

An osteogenesis imperfecta characterized by craniosynostosis, communicating hydrocephalus, ocular proptosis, marked postnatal growth failure, and distinctive facial appearance.

Identifier: DOID:0060438
Synonyms: bone fragility with craniosynostosis, ocular proptosis, hydrocephalus, and distinctive facial features
Parent terms: is a hydrocephalus; is a osteogenesis imperfecta; is a syndrome; is a craniosynostosis; is a Eye Abnormalities
Evidence codes: IEA electronic annotation

Associated genes (2):
- p4hb (prolyl 4-hydroxylase subunit beta): implicated via orthology, IEA based on P4HB (Hsa)
- sec24d (SEC24 homolog D, COPII coat complex component): implicated via orthology, IEA based on SEC24D (Hsa)
